p3 portion of paranigral nucleus
Mus musculus, Enrichr library Allen Brain Atlas

Set type: genes expressed above or below the brain average in a brain structure
Resource: http://www.brain-map.org/

Up-regulated or higher (301):
A1bg, A2m, Aadac, Aadat, Abcc9, Acrv1, Adamts12, Adamts2, Adgrv1, Adh4, Agpat2, Ahctf1, Aida, Aldh16a1, Alkbh3, Alox15, Amdhd2, Ankmy2, Arhgap10, Arhgap29, Arhgap6, Asb15, Aspn, Atp4a, Avpr1a,
AW554918, B4galt4, Batf3, Bbs10, Bgn, Bmp10, Bmp2, Btf3l4, Btla, C14ORF93, C17ORF98, C1d, C2, C2ORF49, C2ORF80, Calcrl, Capn13, Caps2, Cartpt, Casp2, Casp4, Catsper3, Ccin, Ccl19, Cd163,
Cd300c, Cd44, Cd69, Cd74, Cd93, Cdh5, Cdhr2, Cdk18, Cdk20, Chrm5, Chrna5, Chrnb1, Clcc1, Cldn5, Clu, Cnga4, Col11a1, Col1a1, Col1a2, Col4a1, Col4a5, Commd8, Cp, Cpsf4l, Crebzf,
Crip1, Crtc3, Crybb1, CSHL1, Cst11, Cst5, Ctxn2, Daam2, Dcn, Dcstamp, Dennd2b, Dnase1l3, Dner, Dph2, Dppa4, Dusp2, Ebf1, Ebf2, Edem1, Efemp1, Enpp1, Ephx3, Erbb4, Etaa1, Exosc3,
Eya4, Fcgr2b, Fcgrt, Fgf21, Fgf23, Fgf3, Fgfr3, Fhl5, Fmod, Foxa1, Fscn3, Fzd2, G6pc1, Gabrp, Galm, Gdpd3, Ggcx, Ghrhr, Glb1l, Glra2, Gls, Gnmt, Gpc6, Gpr22, Grm2,
Haus6, Hhat, Hjv, Hmgcs2, Hpn, Hspa13, Ifitm3, Igf2, Igfbp2, Igsf1, Igsf10, Il1rn, Ints8, Irf1, Itga11, Itih5, Itln1, Izumo1, Kansl1l, Kcnq1, Klhl25, Klhl5, Krt14, Krtcap2, Lair1,
Lamp3, Lrch1, Lrit2, Lrrc42, Lrrk2, Ltbp1, Ly6g5b, Lysmd3, Lyz1, Mab21l1, Masp2, Mmp27, Mpped2, Mpzl2, Mrc1, Ms4a8a, Mst1, Mustn1, Myh13, Myh7, Myl9, Mylk, Mynn, Myoc, Myocd,
Myom3, Mypn, Naa50, Nfatc2ip, Nhlh1, Nkg7, Nlrc4, Nom1, Nos3, Noto, Ntn1, Ntrk1, Ntsr1, Nup155, Nupr1, Nutf2, Nxph4, Oasl2, Or52d1, Or52h1, Or6s1, Or8i2, P2rx3, Pah, Panx3,
Pate2, Pcdha6, Pdgfd, Pdgfrb, Pik3r4, Pilra, Pitx2, Pla2g10, Pla2r1, Plb1, Plekhh2, Pltp, Plxnc1, Pnpla2, Prap1, Prdm1, Prrx1, Ptgds, Ptger1, Pthlh, Pts, Rbmx2, Ret, Rfx7, Rgma,
Rhoc, Rimklb, Rnf152, Rpp21, Rps27l, Rsad2, Rtp2, Rxfp3, Ryr3, S100a4, S100a6, Scarf1, Sdc2, Sdcbp2, Sell, Serpina10, Serpina11, Serpina12, Serpinb12, Sh2d7, Slc13a3, Slc16a5, Slc22a13, Slc33a1, Slc5a11,
Slc67a1, Slc6a12, Slc6a13, Slc6a19, Slc6a20b, Slc6a3, Snrpd2, Spaca7, Spats1, Spmap2l, Srd5a1, Srms, Stab1, Stk4, SULT1C3, Taar6, Tacr3, Tap2, Tbrg4, Tex11, Tfpi, Tgif2, Timp1, Tkt, Tmem185b,
Tmem79, Tmlhe, Tmtc4, Tnni3, Traf3ip2, Tram2, Tspan8, TTC30A, Ttll9, Twist2, Ubqln2, Ugt1a1, Vangl2, Vapb, Vezf1, Vim, Vps16, Vtn, Vwa1, Vwf, Wnt5a, Wtip, Zfp639, Zg16, ZNF43,
ZNF567

Down-regulated or lower (300):
Abce1, Abhd16b, Abhd6, Abo, Ace2, Aloxe3, Angel1, Ankrd45, Ankrd9, Apcs, Atf7ip2, Atg14, Atg9a, Atp4b, ATP5J2-PTCD1, Awat1, Banf2, Bfsp1, Bms1, C10ORF107, C16ORF74, C16ORF95, C17ORF50, C1ORF210, C1ORF228,
C20ORF195, C2ORF54, C3ORF62, C4ORF22, C6ORF163, C9ORF114, Camk1g, Carmil1, Catsperg2, Ccdc110, Ccdc87, Cd40lg, Cd53, Cd55, Cd70, Cdcp1, Cdhr5, Cdkn2a, Cep76, Cfap184, Cfap53, Cfap70, Cftr, Chpf, Cidec,
Ckmt2, CLCA4, Cpn2, Crb2, Crebbp, Crim1, Csgalnact1, Ctcf, Cul9, Cwc27, Cyb5r2, CYP4A11, CYP4A22, Cyth2, Dact1, Dact2, Dcbld2, Ddx28, Ddx46, Deup1, Dhdh, Diaph1, Dixdc1, Dlec1, Dnai1,
Dpm1, Dpp7, Dusp28, Edem2, Eef1akmt2, Ehd1, Eif1ax, Erp27, Fabp1, Fam135a, Fam78a, Fbrsl1, Fbxl14, Fbxl15, Fbxl20, Fbxw10, Fbxw9, Fcgbp, Fcrl1, Fkbp7, Foxi2, Fstl4, Fyttd1, Gadd45gip1, Galk2,
Ganc, Gcnt3, Gdpd1, Gemin6, Gen1, Gimap6, Gk, Glb1l3, Gml, Gna12, Gorab, Gpatch1, Gpr137c, Gpr63, Grin2a, Hdac4, Heatr3, Hebp2, Hus1b, Hyal2, Ier5l, Ift122, Il13, Il18rap, Imp4,
Iqce, Irag2, Isg20l2, Jazf1, Kcnk5, Kcnk6, Khdc4, KIAA1324L, Sco1, Klf8, Klhdc1, Klk8, Knl1, Krt4, Lactb, Larp4b, Lcmt2, Lgals2, Lmnb1, Lrrn4, Ly96, Lysmd1, Lzts1, Mab21l3, Mageb5,
Manbal, Manea, Mchr1, Med9, Mia2, Mia3, Mllt10, Mmp13, Mrpl41, Mrpl46, Mrrf, Msc, Msh2, Mstn, Mtdh, Mtif3, Mtmr3, Myo1f, Naaladl1, Nat10, Ncapd2, Nmnat1, Nol8, Npb, Npm2,
Nqo2, Nsmce3, Nsun7, Nt5dc2, Oas3, Olfm4, Ormdl2, Padi4, Paqr3, Pask, Pck2, Pde10a, Pdzd8, Pebp4, Peds1, Pfkfb1, Pgm5, Phospho1, Pigw, Pin4, Pip4k2a, Piwil1, Piwil2, Pla2g4f, Plekha8,
Pnpla5, Pofut1, Ppdpf, Ppp3cc, Psca, Psmb10, Pspn, Pudp, Rab33b, Rab4b, Rabgef1, Rad1, Rbm22, Rbm41, Dsc1, Recql4, Reg3a, Rem2, Rhbdd3, Ripk1, Rnf181, Rnf20, Rnf4, Rp1, Rps6ka1,
Rrm2, Rtbdn, Ruvbl2, S100a14, Scrt2, Sec11a, Sele, Sertad1, Aig1, Sf3b1, Sf3b5, Sgo1, SIGLEC8, Sil1, Slc13a4, Slc26a9, Slc29a2, Rft1, Smarce1, Snip1, Sorbs1, Sox30, Spp2, Srl, Stag1,
Stk38l, Stoml3, Sun3, Sytl1, Tab3, Taf1c, Tbc1d22b, Tceal7, Tecrl, Tesc, Tfip11, Thnsl2, Thsd7a, Tln2, Tlr7, Tmem120a, Tmem60, Tnfsf12, Topbp1, Tprg1, Treh, Trim36, Triobp, Tusc1, Tyw1,
Uba1, Ulk4, Unc13d, Upk2, Usp13, Usp44, Vegfc, Vnn1, Wars2, Wdr89, Wfdc2, Xpot, Ybx2, Yeats2, Yju2b, Yrdc, Zfp143, Zfp322a, Zfp367, Zfp553, Zfp775, ZNF469, ZNF627, ZNF707, Zwilch
